I-BET151
Homo sapiens, Probes & Drugs

Targets (21):
- KCNA5 (potassium voltage-gated channel subfamily A member 5): biochemical pActivity 4.8
- PDE4B (phosphodiesterase 4B): biochemical pActivity 5.44
- KCNH2 (potassium voltage-gated channel subfamily H member 2): biochemical pActivity 5.0
- MAOB (monoamine oxidase B): biochemical pActivity 4.3
- CYP2C9 (cytochrome P450 family 2 subfamily C member 9): biochemical pActivity 5.0
- KCNH3 (potassium voltage-gated channel subfamily H member 3): biochemical pActivity 4.4
- SCN5A (sodium voltage-gated channel alpha subunit 5): biochemical pActivity 4.1
- BRD3 (bromodomain containing 3): inhibitor, antagonist; biochemical pActivity 6.6; cellular pActivity 7.15
- BRDT (bromodomain testis associated): biochemical pActivity 5.9; cellular pActivity 6.76
- CYP2C19 (cytochrome P450 family 2 subfamily C member 19): biochemical pActivity 4.78
- SLCO1B1 (solute carrier organic anion transporter family member 1B1): biochemical pActivity 4.9
- BRD4 (bromodomain containing 4): inhibitor, antagonist; biochemical pActivity 6.1; cellular pActivity 6.9
- BRD2 (bromodomain containing 2): inhibitor, antagonist; biochemical pActivity 6.3; cellular pActivity 7.04
- CHRNA1 (cholinergic receptor nicotinic alpha 1 subunit): cellular pActivity 5.9
- CCL2 (C-C motif chemokine ligand 2): biochemical pActivity 6.7; cellular pActivity 7.4
- TACR1 (tachykinin receptor 1): cellular pActivity 4.9
- CREBBP (CREB binding lysine acetyltransferase): cellular pActivity 5.51
- CYP3A4 (cytochrome P450 family 3 subfamily A member 4): biochemical pActivity 4.86
- CACNA1A (calcium voltage-gated channel subunit alpha1 A): cellular pActivity 5.9
- CYP2D6 (cytochrome P450 family 2 subfamily D member 6 (gene/pseudogene)): biochemical pActivity 4.42
- AVPR1A (arginine vasopressin receptor 1A): cellular pActivity 4.5
